KDM5A (lysine demethylase 5A) (part 1 of 4)
Homo sapiens, GTRD 20.06

Method: at least one ChIP-seq meta-cluster of the factor in the promoter, -1000 to +100 bp from the transcription start site

Bound genes (9995):
A2M-AS1, A4GALT, AAAS, AADAT, AAGAB, AAK1, AAMDC, AAMP, AANAT, AAR2, AARS1, AARS2, AARSD1, AASDH, AASS, AATBC, ABCA11P, ABCA15P, ABCA5, ABCB10, ABCB6, ABCB7, ABCB8, ABCB9, ABCC1,
ABCC10, ABCC11, ABCC5, ABCD1, ABCD3, ABCD4, ABCE1, ABCF1, ABCF2, ABCF3, ABCG5, ABHD1, ABHD10, ABHD11, ABHD13, ABHD14A, ABHD14A-ACY1, ABHD16A, ABHD17B, ABHD18, ABHD2, ABHD4, ABHD5, ABHD6, ABHD8,
ABI1, ABITRAM, ABL1, ABLIM2, ABRA, ABRACL, ABRAXAS2, ABT1, AC000035.1, AC002310.2, AC002310.4, AC002470.1, AC002480.4, AC003102.1, AC003682.1, AC003986.1, AC004156.1, AC004771.3, AC004771.4, AC004803.1, AC004839.2, AC004908.2, AC005225.2, AC005225.3, AC005288.1,
AC005332.1, AC005342.1, AC005344.1, AC005520.5, AC005523.1, AC005696.1, AC005746.2, AC005779.2, AC005786.2, AC005972.1, AC005972.3, AC006146.1, AC006238.1, AC006449.2, AC006581.1, AC007029.1, AC007493.2, AC007663.3, AC007679.1, AC007795.1, AC007881.3, AC008403.3, AC008443.4, AC008494.3, AC008572.1,
AC008667.1, AC008686.1, AC008708.1, AC008734.2, AC008735.2, AC008764.6, AC008897.2, AC009118.2, AC009133.2, AC009133.4, AC009137.1, AC009163.7, AC009303.3, AC009309.1, AC009403.2, AC009720.1, AC009743.1, AC009950.1, AC009961.1, AC010266.2, AC010271.2, AC010319.3, AC010320.3, AC010327.5, AC010654.1,
AC010735.2, AC010761.6, AC010809.3, AC010997.5, AC011363.1, AC011374.1, AC011445.1, AC011445.2, AC011466.1, AC011481.1, AC011516.1, AC011815.1, AC012065.4, AC012306.2, AC012313.7, AC012313.9, AC012485.1, AC012615.1, AC012676.3, AC013565.3, AC013726.1, AC015712.1, AC015795.1, AC015802.4, AC015818.2,
AC015849.2, AC015912.3, AC015961.1, AC016027.1, AC016257.1, AC016738.1, AC016773.1, AC017083.1, AC018761.2, AC019254.1, AC020765.2, AC020910.5, AC020978.5, AC022001.3, AC022113.1, AC022154.1, AC022364.1, AC022916.4, AC023509.3, AC023813.3, AC024267.6, AC024270.3, AC024575.1, AC025034.1, AC025048.1,
AC025183.3, AC025262.1, AC025287.2, AC025300.1, AC025442.1, AC025766.1, AC026191.1, AC026471.1, AC026691.1, AC027644.3, AC034102.3, AC034102.6, AC039056.1, AC044849.1, AC046158.2, AC048341.2, AC053503.5, AC064874.1, AC067930.1, AC068205.2, AC068473.5, AC068580.1, AC068675.1, AC068724.1, AC068790.4,
AC068831.6, AC069185.1, AC069234.2, AC069280.1, AC073476.4, AC073487.1, AC073508.3, AC074032.1, AC074044.1, AC074050.2, AC074286.1, AC078802.1, AC078883.2, AC079305.1, AC079305.3, AC079447.1, AC080013.5, AC087260.1, AC087276.2, AC087286.1, AC087388.1, AC087392.5, AC087623.2, AC087721.1, AC087854.1,
AC090578.2, AC090607.5, AC090844.2, AC090912.1, AC091133.3, AC091182.2, AC091271.1, AC091965.1, AC092117.1, AC092119.3, AC092120.1, AC092127.1, AC092720.1, AC092944.1, AC093249.2, AC093496.1, AC093503.1, AC093620.1, AC093904.1, AC096649.1, AC097532.2, AC098850.2, AC098934.4, AC099482.1, AC100778.3,
AC100793.2, AC100814.1, AC100835.1, AC103702.1, AC103952.1, AC104129.1, AC104564.4, AC104662.2, AC104664.1, AC105020.6, AC108693.2, AC108868.2, AC112220.2, AC112907.3, AC114271.1, AC114488.3, AC114814.1, AC114939.1, AC114956.1, AC114956.3, AC118553.1, AC119868.2, AC120024.1, AC120498.9, AC125421.2,
AC125494.1, AC127002.2, AC130343.2, AC131235.3, AC131956.2, AC132872.1, AC132872.3, AC133550.3, AC133552.5, AC134349.1, AC134682.1, AC134772.1, AC135048.3, AC135050.1, AC135050.5, AC135178.4, AC136628.1, AC137590.2, AC137630.3, AC139100.1, AC139530.1, AC142472.1, AC145285.3, AC145285.6, AC211476.2,
AC231533.1, AC233280.1, AC233728.1, AC233992.3, AC239868.3, AC242426.2, AC242426.3, AC243571.2, AC243585.2, AC243829.1, AC245052.1, AC254629.1, ACACA, ACAD10, ACAD11, ACAD8, ACAD9, ACADM, ACADSB, ACADVL, ACAP1, ACAP2, ACAT2, ACBD3, ACBD4,
ACBD5, ACBD7, ACIN1, ACLY, ACO2, ACOT13, ACOT2, ACOT7, ACOT8, ACOX1, ACOX3, ACP1, ACP2, ACP6, ACSF3, ACSS2, ACTB, ACTL6A, ACTMAP, ACTN3, ACTR10, ACTR1A, ACTR1B, ACTR2, ACTR5,
ACTR6, ACTR8, ACVR1, ACVR1B, ACVR2B, ACYP1, ACYP2, AD000671.3, ADAM11, ADAM15, ADAM17, ADAM22, ADAM9, ADAMTS10, ADAMTS15, ADAMTS17, ADAMTS7P4, ADAMTS9-AS1, ADAP1, ADAP2, ADAR, ADAT1, ADAT2, ADAT3, ADCK1,
ADCK5, ADCY5, ADD1, ADGRD1, ADGRE3, ADGRF3, ADGRF4, ADGRL1-AS1, ADGRL3, ADGRV1, ADH1B, ADH5, ADHFE1, ADI1, ADIPOR1, ADIPOR2, ADK, ADNP, ADNP2, ADO, ADORA2B, ADPGK, ADPGK-AS1, ADPRHL1, ADPRM,
ADPRS, ADRA1D, ADRM1, ADSL, ADSS2, AF129075.2, AF129408.1, AF131215.2, AFG1L, AFG2A, AFG2B, AFG3L1P, AFG3L2, AFMID, AFTPH, AGA, AGAP1, AGBL3, AGBL5, AGFG1, AGFG2, AGGF1, AGK, AGK-DT, AGL,
AGO2, AGO3, AGPAT5, AGPS, AGPS-DT, AHCTF1, AHCY, AHCYL1, AHCYL2, AHDC1, AHI1, AHI1-DT, AHNAK, AHSA1, AHSA2P, AIDA, AIFM1, AIG1, AIMP1, AIMP2, AIP, AIRIM, AJ011931.1, AJM1, AJUBA,
AK2, AK6, AK6P1, AK9, AKAP1, AKAP1-DT, AKAP10, AKAP11, AKAP17A, AKAP3, AKAP5, AKAP8, AKAP8L, AKAP9, AKIRIN2, AKR1D1, AKT1, AKT1S1, AKT2, AL008635.1, AL008718.2, AL009181.1, AL020996.1, AL021878.2, AL022157.1,
AL023284.4, AL023803.3, AL031599.1, AL031665.2, AL031848.2, AL033528.2, AL034428.1, AL035250.2, AL035427.1, AL035701.1, AL049780.2, AL109614.1, AL109811.4, AL117332.1, AL117350.1, AL118558.3, AL121578.3, AL121760.1, AL121790.2, AL121944.1, AL132711.1, AL132857.1, AL133551.1, AL136301.1, AL136309.4,
AL137856.1, AL138762.1, AL138831.1, AL138966.2, AL139035.1, AL139099.4, AL139241.1, AL139288.1, AL158835.2, AL160291.1, AL161756.1, AL161785.2, AL162171.1, AL163974.1, AL353708.1, AL353708.3, AL353771.1, AL354707.1, AL355075.4, AL356421.2, AL356488.2, AL357140.2, AL357314.1, AL358933.1, AL359182.1,
AL359878.1, AL365436.2, AL391069.3, AL442071.1, AL442128.2, AL445685.1, AL450327.1, AL450992.1, AL451047.1, AL451085.1, AL512310.9, AL512604.3, AL513211.1, AL513314.1, AL513320.1, AL513523.3, AL590714.1, AL590787.1, AL592166.1, AL592295.4, AL596094.1, AL627443.1, AL672277.1, AL691403.2, AL691432.2,
AL731577.2, AL732314.6, ALAD, ALDH1A2, ALDH3A2, ALDH6A1, ALDH7A1, ALDH9A1, ALDOA, ALG1, ALG10, ALG10B, ALG11, ALG12, ALG13, ALG14, ALG2, ALG3, ALG5, ALG6, ALG8, ALG9, ALKBH1, ALKBH2, ALKBH3,
ALKBH4, ALKBH5, ALKBH6, ALKBH7, ALKBH8, ALOX12B, ALOX15P2, ALOXE3, ALS2, ALYREF, AMACR, AMBRA1, AMDHD1, AMDHD2, AMMECR1, AMMECR1L, AMN1, AMN1-AS1, AMPD2, AMPD3, AMT, AMZ2, ANAPC1, ANAPC10, ANAPC11,
ANAPC13, ANAPC15, ANAPC16, ANAPC2, ANAPC5, ANAPC7, ANGEL2, ANKEF1, ANKFY1, ANKHD1, ANKHD1-DT, ANKHD1-EIF4EBP3, ANKIB1, ANKLE2, ANKRA2, ANKRD10, ANKRD11, ANKRD12, ANKRD13A, ANKRD13B, ANKRD13C, ANKRD13C-DT, ANKRD16, ANKRD17, ANKRD17-DT,
ANKRD19P, ANKRD20A11P, ANKRD23, ANKRD24, ANKRD33BP1, ANKRD36, ANKRD36B, ANKRD36C, ANKRD39, ANKRD40, ANKRD42, ANKRD42-DT, ANKRD46, ANKRD49, ANKRD54, ANKRD6, ANKS1A, ANKS3, ANKZF1, ANLN, ANO2, ANP32E, ANTKMT, ANTXR1, ANXA4,
AOPEP, AP000347.2, AP000350.5, AP000654.1, AP000781.1, AP000894.4, AP001062.2, AP001107.3, AP001160.2, AP001160.3, AP001178.1, AP001267.1, AP001363.2, AP001412.1, AP001432.1, AP003419.2, AP003486.1, AP004609.3, AP005264.1, AP005329.3, AP1AR, AP1B1, AP1G1, AP1G2, AP1M1,
AP1S1, AP2A1, AP2A2, AP2B1, AP2M1, AP2S1, AP3D1, AP3M1, AP3S1, AP3S2, AP4B1, AP4E1, AP4M1, AP4S1, AP5M1, AP5S1, AP5Z1, APAF1, APBA3, APBB2, APBB3, APC, APEH, APEX1, APEX2,
APH1A, API5, APIP, APLF, APMAP, APOM, APOOL, APPBP2, APPL2, APRT, APTR, APTX, AQP1, AQR, ARAP1, ARB2A, AREL1, ARF3, ARF4, ARF6, ARFGAP1, ARFGAP2, ARFGEF1, ARFGEF1-DT, ARFGEF2,
ARFIP1, ARFIP2, ARFRP1, ARHGAP1, ARHGAP11A, ARHGAP11B-DT, ARHGAP19, ARHGAP19-SLIT1, ARHGAP24, ARHGAP26, ARHGAP36, ARHGAP42, ARHGAP44, ARHGAP5, ARHGDIA, ARHGEF1, ARHGEF10L, ARHGEF12, ARHGEF17, ARHGEF18, ARHGEF26-AS1, ARHGEF28, ARHGEF33, ARHGEF37, ARHGEF7,
ARID1A, ARID3B, ARID4A, ARID4B, ARID5A, ARIH1, ARIH2, ARK2N, ARL1, ARL13B, ARL14EP, ARL16, ARL3, ARL4A, ARL5B, ARL6, ARL6IP1, ARL6IP4, ARL6IP6, ARL8B, ARMC1, ARMC10, ARMC2, ARMC5, ARMC6,
ARMC7, ARMC8, ARMCX3, ARMH3, ARMH4, ARPC1A, ARPC3, ARPC4, ARPC4-TTLL3, ARPC5, ARPC5L, ARPP19, ARRB2, ARSK, ART3, ARV1, ASAH2B, ASAP1, ASB1, ASB16-AS1, ASB6, ASB7, ASB8, ASCC1, ASCC2,
ASCC3, ASF1A, ASF1B, ASGR1, ASH1L, ASH2L, ASNS, ASNSD1, ASPM, ASPNAT, ASPSCR1, ASTE1, ASTN2, ASXL1, ASXL2, ATAD1, ATAD2, ATAD2B, ATAD3A, ATAD3B, ATAD5, ATAT1, ATE1, ATF1, ATF2,
ATF3, ATF4, ATF5, ATF6, ATF6-DT, ATF6B, ATF7, ATF7-NPFF, ATG10, ATG101, ATG12, ATG13, ATG14, ATG16L1, ATG2A, ATG3, ATG4A, ATG4B, ATG4C, ATG4D, ATG5, ATG7, ATG9A, ATL1, ATL2,
ATL3, ATM, ATN1, ATOSB, ATP11A, ATP11C, ATP13A1, ATP13A2, ATP13A4, ATP1A1-AS1, ATP1A3, ATP1B3, ATP2A1, ATP2A1-AS1, ATP2C1, ATP5F1A, ATP5F1B, ATP5F1C, ATP5F1D, ATP5F1E, ATP5IF1, ATP5MC1, ATP5MC2, ATP5MC3, ATP5ME,
ATP5MF, ATP5MF-PTCD1, ATP5MG, ATP5MJ, ATP5MK, ATP5PB, ATP5PD, ATP5PF, ATP5PO, ATP6AP1, ATP6AP1-DT, ATP6AP2, ATP6V0A2, ATP6V0A4, ATP6V0B, ATP6V0C, ATP6V0CP3, ATP6V0D1, ATP6V0D1-DT, ATP6V0E1, ATP6V1A, ATP6V1B2, ATP6V1C1, ATP6V1D, ATP6V1E1,
ATP6V1F, ATP6V1G1, ATP6V1G2, ATP6V1G2-DDX39B, ATP6V1H, ATP7A, ATP7B, ATP8B1-AS1, ATP8B3, ATP9B, ATPAF1, ATPAF2, ATPSCKMT, ATR, ATRAID, ATRN, ATRX, ATXN10, ATXN1L, ATXN2, ATXN2-AS, ATXN2L, ATXN3, ATXN7, ATXN7L1,
ATXN7L2, ATXN7L3, ATXN7L3B, AUH, AUNIP, AUP1, AURKA, AURKAIP1, AURKB, AUTS2, AVL9, AXDND1, AXL, AZI2, AZIN1, B2M, B3GALNT2, B3GALT6, B3GALT9, B3GAT3, B4GALNT1, B4GALT3, B4GALT7, B9D1, B9D2,
BABAM1, BABAM2, BACC1, BACE1, BAD, BAG1, BAG3, BAG4, BAG5, BAG6, BAIAP2L1, BANF1, BANP, BAP1, BASP1, BAX, BAZ1A, BAZ1B, BAZ2A, BAZ2B, BBIP1, BBLN, BBOF1, BBS1, BBS12,
BBS2, BBS4, BBS5, BBS7, BBS7-DT, BBS9, BBX, BCAP29, BCAP31, BCAS2, BCAS3, BCAT2, BCCIP, BCDIN3D, BCKDHA, BCKDK, BCL10, BCL11A, BCL2L1, BCL2L12, BCL2L13, BCL2L2, BCL2L2-PABPN1, BCL6, BCL7B,
BCLAF1, BCO2, BCORL1, BCS1L, BDH1, BDH2, BDNF-AS, BDP1, BECN1, BEND3, BEND6, BEST3, BET1, BET1L, BFAR, BICD2, BICRA, BICRA-AS2, BICRAL, BIN3, BIRC3, BIRC5, BIRC6, BIVM, BLCAP,
BLM, BLOC1S1, BLOC1S2, BLOC1S3, BLOC1S4, BLOC1S5, BLOC1S5-TXNDC5, BLOC1S6, BLTP1, BLTP2, BLTP3B, BLTP3B-DT, BLVRA, BLZF1, BMAL1, BMF, BMP1, BMP2K, BMP2K-DT, BMS1, BMS1P4, BMS1P4-AGAP5, BNIP1, BNIP2, BNIP3,
BNIP3L, BOD1, BOD1L1, BOLA1, BOLA3, BOLA3-DT, BOP1, BORA, BORCS7, BORCS8, BPGM, BPIFB4, BPNT1, BPNT2, BPTF, BRAF, BRAP, BRCA1, BRCA2, BRCC3, BRD10, BRD2, BRD3, BRD3OS, BRD7,
BRD8, BRD9, BRF1, BRF2, BRI3, BRI3BP, BRINP2, BRIP1, BRIX1, BRK1, BRME1, BRMS1, BRMS1L, BROX, BRPF1, BRPF3, BSCL2, BSDC1, BTAF1, BTBD1, BTBD10, BTBD7, BTBD7P2, BTBD9, BTD,
BTF3, BTF3L4, BTK, BTLA, BTN2A3P, BTNL12P, BTRC, BUB1, BUB1B, BUB3, BUD13, BUD13-DT, BUD23, BUD31, BYSL, BZW1, BZW1-AS1, C10orf143, C10orf88, C10orf88B, C11orf24, C11orf42, C11orf58, C11orf65, C11orf68,
C11orf98, C12orf42, C12orf43, C12orf56, C12orf60, C12orf76, C14orf119, C14orf180, C14orf39, C15orf40, C15orf61, C16orf46, C16orf86, C16orf95, C16orf95-DT, C17orf100, C17orf113, C17orf58, C17orf75, C18orf32, C18orf54, C19orf25, C19orf38, C19orf44, C19orf47,
C19orf48P, C19orf53, C19orf81, C1D, C1GALT1C1, C1orf122, C1orf159, C1orf174, C1orf220, C1orf35, C1orf52, C1orf53, C1orf74, C1QBP, C1RL, C20orf141, C21orf58, C22orf23, C22orf39, C22orf46P, C2CD2L, C2CD3, C2CD5, C2orf15, C2orf42,
C2orf68, C2orf69, C3orf18, C3orf38, C4BPB, C4orf33, C4orf46, C5, C5AR1, C5orf15, C5orf22, C5orf24, C5orf34, C5orf47, C5orf63, C6orf120, C6orf136, C6orf141, C6orf47, C6orf52, C6orf62, C6orf89, C7orf25, C8orf33, C8orf44,
C8orf76, C9, C9orf152, C9orf163, C9orf43, C9orf72, C9orf78, C9orf85, CA10, CA11, CA13, CA5BP1, CAAP1, CAB39, CAB39L, CABIN1, CABP1, CACNA1A, CACNA2D1, CACNG8, CACTIN, CACUL1, CACYBP, CAD, CAGE1,
CALB2, CALCB, CALCOCO1, CALCOCO2, CALCRL, CALD1, CALM2, CALM3, CALR3, CALU, CAMK2D, CAMKK2, CAMKMT, CAMLG, CAMSAP2, CAMTA2, CAND1, CANT1, CANX, CAP1, CAP1P2, CAPG, CAPN1, CAPN1-AS1, CAPN10,
CAPN10-DT, CAPN14, CAPN15, CAPN2, CAPN3, CAPRIN1, CAPRIN2, CAPS2, CAPZA1, CAPZA2, CAPZB, CARD8, CARF, CARMIL1, CARMIL2, CARNMT1, CARS1, CARS2, CASC11, CASC16, CASC2, CASC3, CASC8, CASP10, CASP2,
CASP8, CASP8AP2, CASP9, CAST, CATIP, CATSPER2P1, CATSPERD, CATSPERG, CBFA2T2, CBLB, CBLL1, CBLL1-AS1, CBLN3, CBR4, CBX1, CBX3P2, CBX4, CBX5, CC2D1A, CC2D2A, CC2D2B, CCAR1, CCAR2, CCDC102B, CCDC106,
CCDC117, CCDC12, CCDC121, CCDC124, CCDC125, CCDC126, CCDC127, CCDC13, CCDC137, CCDC138, CCDC14, CCDC142, CCDC146, CCDC148, CCDC15, CCDC150, CCDC150P1, CCDC152, CCDC157, CCDC163, CCDC171, CCDC174, CCDC18, CCDC183-AS1, CCDC191,
CCDC22, CCDC25, CCDC28A, CCDC28A-AS1, CCDC3, CCDC30, CCDC32, CCDC38, CCDC39-AS1, CCDC42, CCDC43, CCDC47, CCDC51, CCDC57, CCDC59, CCDC61, CCDC66, CCDC7, CCDC71, CCDC77, CCDC85C, CCDC86, CCDC88A, CCDC9, CCDC90B,
CCDC91, CCDC97, CCHCR1, CCKBR, CCL23, CCL8, CCNA2, CCNB1, CCNB1IP1, CCNB2, CCNC, CCND1, CCND3, CCNDBP1, CCNG2, CCNH, CCNI, CCNK, CCNL1, CCNL2, CCNT1, CCNT2, CCNY, CCP110, CCPG1,
CCT2, CCT3, CCT4, CCT5, CCT6A, CCT6B, CCT6P1, CCT7, CCT8, CCZ1, CCZ1B, CCZ1P1, CD101-AS1, CD163L1, CD27, CD2BP2, CD300LG, CD320, CD33, CD40, CD46, CD70, CD72, CD79B, CD81,
CD81-AS1, CD8A, CD99, CD99L2, CDADC1, CDAN1, CDC123, CDC14B, CDC16, CDC20, CDC20-DT, CDC23, CDC25A, CDC25B, CDC25C, CDC26, CDC27, CDC34, CDC37, CDC37L1, CDC37L1-DT, CDC40, CDC42, CDC42BPB, CDC42SE1,
CDC45, CDC50A, CDC6, CDC7, CDC73, CDCA2, CDCA3, CDCA4, CDCA5, CDCA7, CDCA8, CDH13-AS2, CDH23, CDHR3, CDIN1, CDIPT, CDIPTOSP, CDK1, CDK10, CDK11A, CDK11B, CDK12, CDK13, CDK19, CDK2AP2,
CDK4, CDK5, CDK5RAP1, CDK5RAP2, CDK5RAP3, CDK7, CDK8, CDK9, CDKAL1, CDKL3, CDKN1B, CDKN2AIP, CDKN2C, CDKN2D, CDNF, CDPF1, CDS2, CEBPB-AS1, CEBPZ, CECR3, CELF1, CELF4, CEMIP, CENATAC, CENPA,
CENPBD1P, CENPE, CENPF, CENPH, CENPI, CENPK, CENPL, CENPN, CENPO, CENPP, CENPQ, CENPS, CENPS-CORT, CENPT, CENPU, CENPW, CENPX, CEP104, CEP120, CEP128, CEP135, CEP15, CEP152, CEP162, CEP164,
CEP170, CEP192, CEP20, CEP250, CEP290, CEP295, CEP350, CEP41, CEP43, CEP44, CEP55, CEP57, CEP57L1, CEP63, CEP70, CEP72, CEP76, CEP85, CEP89, CEP95, CEP97, CEPT1, CERCAM, CERS5, CERT1,
CES2, CES3, CETN2, CETN3, CETN3-AS1, CFAP119, CFAP157, CFAP184, CFAP20, CFAP210, CFAP263, CFAP276, CFAP298, CFAP298-TCP10L, CFAP410, CFAP418, CFAP43, CFAP52, CFAP53, CFAP54, CFAP57, CFAP61, CFAP65, CFAP68, CFAP69,
CFAP70, CFAP73, CFAP95, CFAP95-DT, CFAP96, CFAP99, CFDP1, CFL1, CFL1P1, CFLAR-AS1, CFTR, CGGBP1, CGRRF1, CHAC2, CHAD, CHAF1A, CHCHD1, CHCHD2, CHCHD3, CHCHD4, CHCHD5, CHCHD6, CHCT1, CHD1, CHD1L,
CHD2, CHD6, CHD8, CHD9, CHEK1, CHEK2, CHERP, CHFR, CHGA, CHIC1, CHIC2, CHID1, CHKB, CHKB-CPT1B, CHKB-DT, CHLSN, CHM, CHMP1A, CHMP1B, CHMP2A, CHMP3, CHMP4A, CHMP4B, CHMP4C, CHMP5,
CHMP6, CHMP7, CHORDC1, CHP1, CHPF2, CHRAC1, CHRNA9, CHRNB1, CHST12, CHSY1, CHTF18, CHTF8, CHTOP, CHUK, CHURC1, CHURC1-FNTB, CIAO1, CIAO2A, CIAO2B, CIAO3, CIAPIN1, CIART, CIC, CIDEB, CIDECP1,
CILK1, CINP, CIP2A, CIPC, CIRBP, CIRSR, CISD3, CIT, CIZ1, CKAP2L, CKAP5, CKMT2-AS1, CKS1B, CKS2, CLASP1, CLASRP, CLBA1, CLCN2, CLCN3, CLCN6, CLCN7, CLDN12, CLDND1, CLDND1-AS1, CLEC16A,
CLEC2D, CLEC4OP, CLHC1, CLIC1, CLINT1, CLIP4, CLK1, CLK2, CLK3, CLN3, CLN5, CLN6, CLN8, CLNS1A, CLP1, CLPB, CLPP, CLPTM1, CLPTM1L, CLPX, CLSPN, CLSTN2, CLSTN3, CLTA, CLTB,
CLTC, CLUH, CLUHP3, CMAS, CMC1, CMC2, CMC4, CMTR1, CMTR2, CNBD2, CNBP, CNEP1R1, CNGA4, CNIH1, CNIH3, CNIH4, CNNM2, CNNM3, CNOT1, CNOT10, CNOT11, CNOT12, CNOT2, CNOT3, CNOT4,
CNOT6, CNOT7, CNOT8, CNOT9, CNPPD1, CNPY2, CNPY4, CNST, CNTD1, CNTN2, CNTNAP2, CNTRL, CNTROB, COA1, COA3, COA4, COA5, COA6, COA6-AS1, COA7, COA8, COASY, COBLL1, COG1, COG2,
COG3, COG4, COG5, COG6, COG7, COG8, COIL, COL16A1, COL17A1, COL1A1, COL20A1, COL22A1, COL28A1, COL5A1, COL6A4P1, COMMD1, COMMD10, COMMD2, COMMD3, COMMD3-BMI1, COMMD4, COMMD5, COMMD7, COMMD9, COMT,
COP1, COPA, COPB1, COPB2, COPB2-DT, COPE, COPG1, COPRS, COPS2, COPS3, COPS4, COPS5, COPS6, COPS7A, COPS7B, COPS8, COPS8-DT, COPS9, COPZ1, COQ10A, COQ10B, COQ2, COQ3, COQ4, COQ5,
COQ6, COQ7, COQ7-DT, COQ8B, COQ9, CORO1A, CORO2A, CORO2B, CORO6, CORO7, COTL1, COX10, COX10-DT, COX11, COX14, COX15, COX16, COX17, COX18, COX19, COX20, COX4I1, COX5A, COX5B, COX6A1,
COX6B1, COX6C, COX7A2, COX7A2L, COX7B, COX7C, COX7CP3, COX8A, COXFA4, CPA2, CPAMD8, CPAP, CPB2-AS1, CPD, CPE, CPEB1, CPEB1-AS1, CPEB2, CPEB2-DT, CPEB3, CPEB4, CPLANE2, CPNE1, CPNE3, CPOX,
CPS1, CPSF1, CPSF2, CPSF3, CPSF4, CPSF7, CPTP, CR848007.1, CRABP2, CRADD, CRAMP1, CRAT, CRBN, CRCP, CREB3, CREB3L2, CREB3L4, CREB5, CREBL2, CREBRF, CREBZF, CREG2, CRELD1, CRELD2, CREM,
CRIP3, CRIPT, CRISPLD1, CRK, CRLS1, CRNKL1, CROCCP2, CRTC2, CRTC3, CRTC3-AS1, CRY1, CRY2, CRYAB, CRYBB2P1, CRYBG2, CRYGS, CRYZ, CRYZL1, CS, CSAD, CSDE1, CSE1L, CSE1L-DT, CSF2RA, CSGALNACT2,
CSGALNACT2-DT, CSHL1, CSKMT, CSMD1, CSMD3, CSNK1A1, CSNK1D, CSNK1E, CSNK1G1, CSNK1G2, CSNK2A1, CSNK2B, CSPG5, CSPP1, CSRNP2, CSRP1, CSRP1-AS1, CST13P, CST3, CST9L, CSTB, CSTF1, CSTF2, CSTF2T, CSTF3,
CSTF3-DT, CSTPP1, CTB-30L5.1, CTBP1-DT, CTC1, CTCF, CTDNEP1, CTDP1, CTDP1-DT, CTDSPL2, CTH, CTIF, CTLA4, CTNNA1, CTNNA1-AS1, CTNNA2, CTNNBL1, CTNND1, CTNND2, CTNS, CTPS2, CTR9, CTSA, CTSD, CTTN,
CTTNBP2, CTU1, CTU2, CU104787.1, CUEDC2, CUL2, CUL4A, CUL5, CUL7, CUL9, CUTA, CUTC, CUX2, CWC15, CWC22, CWC25, CWC27, CWF19L1, CWF19L2, CXCL2, CXCL3, CXXC1, CXXC4-AS1, CXXC5, CXXC5-AS1,
CYB561A3, CYB561D1, CYB561D2, CYB5B, CYB5D1, CYB5D2, CYB5R4, CYB5R5, CYBA, CYC1, CYCS, CYLD, CYMP, CYP1B1, CYP1B1-AS1, CYP20A1, CYP27C1, CYP2C9, CYP39A1, CYP46A1, CYP4A44P, CYP51A1, CYP51A1-AS1, CYREN, CYRIB,
CYSRT1, CYTH1, CYTH2, CZIB, CZIB-DT, DAAM1, DAB1, DAB2IP, DAD1, DAGLB, DALRD3, DANCR, DAP3, DARS2, DAXX, DAZAP1, DAZAP2, DBF4, DBF4B, DBIL5P, DBN1, DBNDD1, DBNL, DBR1, DBT,
DCAF1, DCAF11, DCAF12, DCAF13, DCAF15, DCAF16, DCAF17, DCAF6, DCAF7, DCAF8, DCAKD, DCBLD2, DCDC1, DCDC2, DCHS2, DCLK2, DCLRE1A, DCLRE1B, DCLRE1C, DCP1A, DCP1B, DCPH1, DCTN1, DCTN2, DCTN3,
DCTN4, DCTN5, DCTN6, DCTN6-DT, DCUN1D1, DCUN1D2, DCUN1D3, DCUN1D4, DCUN1D5, DDA1, DDAH2, DDB1, DDB2, DDHD2, DDIAS, DDOST, DDR1, DDX1, DDX10, DDX11, DDX11-AS1, DDX11L17, DDX18, DDX19A, DDX19A-DT,
DDX19B, DDX21, DDX23, DDX24, DDX25, DDX27, DDX31, DDX39A, DDX39B, DDX39B-AS1, DDX3X, DDX41, DDX42, DDX46, DDX47, DDX49, DDX5, DDX50, DDX51, DDX52, DDX54, DDX55, DDX56, DDX59, DDX59-AS1,
DDX6, DEAF1, DECR1, DECR2, DEDD, DEDD2, DEF6, DEF8, DEK, DELE1, DENND1A, DENND2B, DENND4B, DENND6A, DENND6A-DT, DENND6B, DENR, DENRP4, DEPDC1B, DEPDC5, DEPTOR, DERL1, DERL2, DESI1, DESI2,
DET1, DFFA, DFFB, DGAT1, DGCR2, DGCR6L, DGCR8, DGKA, DGKD, DGKE, DGKQ, DGLUCY, DGUOK, DHCR24, DHCR7, DHDDS, DHFR, DHFR2, DHODH, DHPS, DHRS1, DHRS3, DHRS4-AS1, DHRS7B, DHX15,
DHX16, DHX29, DHX30, DHX32, DHX33, DHX34, DHX35, DHX36, DHX37, DHX38, DHX40, DHX57, DHX8, DHX9, DIABLO, DIAPH1, DIAPH3, DICER1, DICER1-AS1, DIDO1, DIMT1, DIP2A, DIP2B, DIS3, DIS3L2,
DISP1, DISP2, DIXDC1, DLAT, DLD, DLG2, DLG4, DLG5, DLGAP1-AS5, DLGAP5, DLL1, DLST, DLX4, DMAC2, DMAC2L, DMAP1, DMBT1L1, DMGDH, DMKN, DMPK, DMRT2, DMTF1, DMTF1-AS1, DMXL1, DNA2,
DNAAF1, DNAAF10, DNAAF19, DNAAF4, DNAAF4-CCPG1, DNAAF5, DNAAF8, DNAAF9, DNAH1, DNAH17, DNAH2, DNAH3, DNAH6, DNAI7, DNAJA2, DNAJA2-DT, DNAJA3, DNAJA4, DNAJB11, DNAJB12, DNAJB13, DNAJB14, DNAJB4, DNAJB5, DNAJB5-DT,
DNAJB6, DNAJB9, DNAJC10, DNAJC11, DNAJC12, DNAJC13, DNAJC14, DNAJC16, DNAJC17, DNAJC18, DNAJC19, DNAJC2, DNAJC24, DNAJC25, DNAJC25-GNG10, DNAJC27, DNAJC27-AS1, DNAJC28, DNAJC30, DNAJC7, DNAJC8, DNAJC9-AS1, DNAL1, DNLZ, DNM1,
DNM1L, DNM2, DNMT1, DNPEP, DNPEP-AS1, DNPH1, DNTTIP1, DNTTIP2, DOC2A, DOCK4, DOHH, DOLK, DOLPP1, DOP1A, DORIP1, DPAGT1, DPCD, DPF1, DPF2, DPH1, DPH2, DPH3, DPH5, DPH5-DT, DPH6,
DPH6-DT, DPH7, DPM1, DPM2, DPM3, DPP10, DPP3, DPP7, DPP8, DPP9, DPY19L1, DPY19L3, DPY19L3-DT, DPY19L4, DPY30, DPYSL2, DPYSL5, DQX1, DR1, DRAM2, DRAP1, DRC3, DRC4, DRC7, DRC9,
DRD2, DRG1, DRG2, DROSHA, DSCC1, DSE, DSEL-AS1, DSN1, DSP, DST, DSTYK, DTD1, DTL, DTNB, DTWD1, DTWD2, DTX3, DTYMK, DUBR, DUS1L, DUS2, DUS3L, DUS4L, DUSP11, DUSP12,
DUSP13B, DUSP19, DUSP3, DUSP5, DUSP6, DUT, DUT-AS1, DUX4L18, DVL1, DVL2, DXO, DYM, DYNC1I2, DYNC1LI2, DYNC1LI2-DT, DYNC2I1, DYNC2I2, DYNC2LI1, DYNLL1, DYNLRB1, DYNLRB2, DYNLT1, DYNLT2, DYNLT2B, DYRK1B,
DYRK2, DYRK4, DZANK1, DZIP3, E2F1, E2F2, E2F4, E2F6, E4F1, EAF1, EAF2, EAPP, EARS2, EBAG9, EBI3, EBLN3P, EBNA1BP2, ECD, ECE2, ECH1, ECHDC1, ECHDC2, ECI1, ECI2-DT, ECM2,
ECSIT, ECT2, EDC3, EDC4, EDEM2, EDEM3, EDF1, EDN1, EDRF1, EDRF1-DT, EEA1, EED, EEF1A1P23, EEF1AKMT2, EEF1AKMT3, EEF1B2, EEF1D, EEF1DP8, EEF1E1, EEF1G, EEF2, EEF2KMT, EEFSEC, EFCAB10, EFCAB11,
EFCAB12, EFCAB14, EFCAB5, EFCAB6, EFCAB6-DT, EFCAB7, EFHB, EFHC1, EFL1, EFNA3, EFR3A, EFTUD2, EGLN2, EHD3, EHHADH, EHMT1, EHMT2, EI24, EID1, EID2B, EIF1, EIF1AD, EIF1B, EIF2A, EIF2AK1,
EIF2AK3, EIF2AK3-DT, EIF2B1, EIF2B2, EIF2B3, EIF2B4, EIF2B5, EIF2D, EIF2S1, EIF2S2, EIF2S3, EIF2S3P1, EIF3A, EIF3B, EIF3D, EIF3E, EIF3F, EIF3G, EIF3H, EIF3I, EIF3J, EIF3J-DT, EIF3K, EIF3L, EIF3M,
EIF4A1, EIF4A2, EIF4A3, EIF4B, EIF4E, EIF4E2, EIF4ENIF1, EIF4G1, EIF4G2, EIF4H, EIF5, EIF5A, EIF5B, EIF6, EIPR1, ELAC1, ELAC2, ELF1, ELF2, ELF3, ELK1, ELK3, ELK4, ELL, ELMO2,
ELMO3, ELMOD2, ELMOD3, ELOA, ELOA-AS1, ELOB, ELOC, ELOF1, ELOVL1, ELP1, ELP2, ELP3, ELP4, ELP5, ELP6, EMC1, EMC1-AS1, EMC10, EMC2, EMC3, EMC4, EMC6, EMC7, EMC8, EMD,
EME1, EME2, EMG1, EMG1-1, EML1, EML2, EML6, EMSY, EMSY-DT, ENDOG, ENDOV, ENKD1, ENO1, ENO1-AS1, ENO2, ENO4, ENOSF1, ENOX2, ENPP3, ENPP4, ENPP6, ENSA, ENSG00000004866, ENSG00000064489, ENSG00000100101,
ENSG00000105793, ENSG00000111780, ENSG00000111850, ENSG00000115239, ENSG00000116957, ENSG00000119812, ENSG00000120341, ENSG00000120709, ENSG00000124224, ENSG00000124593, ENSG00000130703, ENSG00000133808, ENSG00000139323, ENSG00000140650, ENSG00000141858, ENSG00000141979, ENSG00000144455, ENSG00000144785, ENSG00000145075, ENSG00000145979, ENSG00000151327, ENSG00000152926, ENSG00000157306, ENSG00000158169, ENSG00000159216,
ENSG00000159239, ENSG00000163156, ENSG00000164053, ENSG00000166272, ENSG00000166848, ENSG00000167774, ENSG00000167807, ENSG00000168852, ENSG00000169093, ENSG00000170919, ENSG00000171570, ENSG00000174403, ENSG00000174840, ENSG00000175170, ENSG00000176700, ENSG00000176912, ENSG00000176933, ENSG00000177418, ENSG00000178636, ENSG00000179038, ENSG00000180071, ENSG00000180385, ENSG00000181135, ENSG00000181222, ENSG00000182621,
ENSG00000182912, ENSG00000183308, ENSG00000184220, ENSG00000186184, ENSG00000186301, ENSG00000186448, ENSG00000186854, ENSG00000187172, ENSG00000187952, ENSG00000188002, ENSG00000188223, ENSG00000188280, ENSG00000188365, ENSG00000196096, ENSG00000196295, ENSG00000196605, ENSG00000196826, ENSG00000196951, ENSG00000197099, ENSG00000197912, ENSG00000197943, ENSG00000200084, ENSG00000203441, ENSG00000203709, ENSG00000203761
